Disease: Cardiac Output, Low
Species: Mus musculus
Database: Rat Genome Database disease ontology annotations
Description: A state of subnormal or depressed cardiac output at rest or during stress. It is a characteristic of CARDIOVASCULAR DISEASES, including congenital, valvular, rheumatic, hypertensive, coronary, and cardiomyopathic. The serious form of low cardiac output is characterized by marked reduction in STROKE VOLUME, and systemic vasoconstriction resulting in cold, pale, and sometimes cyanotic extremities.
Identifier: DOID:9004634
Synonyms: Low Cardiac Output Syndrome
Parent terms: is a heart disease; is a Signs and Symptoms
Evidence codes: EXP inferred from experiment; ISO sequence orthology

Genes annotated directly (3):
- Mt1 (metallothionein 1): EXP from CTD PMID:30096613
- Mt2 (metallothionein 2): EXP from CTD PMID:30096613
- Nfe2l2 (nuclear factor, erythroid derived 2, like 2): ISO from CTD PMID:30096613
